Organism: Escherichia coli K-12
Source: Gene Ontology annotations
Aspect: molecular function
Evidence codes: IDA direct assay; IEA electronic annotation

Genes annotated directly (3):
- nth (endonuclease III): enables, IEA
- mutM (DNA-formamidopyrimidine glycosylase): enables, IDA PMID:2679549; IEA
- nei (endonuclease VIII): enables, IEA

GO term: class I DNA-(apurinic or apyrimidinic site) endonuclease activity
Catalysis of the cleavage of an AP site 3' of the baseless site by a beta-lyase mechanism, leaving an unsaturated aldehyde, termed a 3'-(4-hydroxy-5-phospho-2-pentenal) residue, and a 5'-phosphate.
Identifier: GO:0140078
Synonyms: AP site-DNA 5'-phosphomonoester-lyase activity; class I DNA-(apurinic or apyrimidinic site) lyase activity; DNA-(apurinic or apyrimidinic site) 5'-phosphomonoester-lyase activity; DNA-(apurinic or apyrimidinic site) lyase activity
Parent terms: is a DNA-(apurinic or apyrimidinic site) endonuclease activity; is a carbon-oxygen lyase activity
